GO term: ProVWX complex
Species: Escherichia coli K-12
Database: Gene Ontology annotations
Description: The ProVWX complex belongs to the family of ATP-binding cassette (ABC) transporter proteins complexes. It consists of a cytoplasmic ATPase subunit ProV, a transmembrane subunit ProW and a periplasmic binding protein ProX. It is capable of translocating a wide variety of solute (e.g. glycine betaine) across the plasma membrane and is activated under osmotic stress conditions.
Identifier: GO:1990222
Synonyms: ATP-binding cassette (ABC) transporter complex ProVWX
Parent terms: is a ATP-binding cassette (ABC) transporter complex
Aspect: cellular component
Evidence codes: IPI physical interaction

Genes annotated directly (3):
- proW (glycine betaine ABC transporter membrane subunit ProW): part of, IPI PMID:23249124
- proV (glycine betaine ABC transporter ATP binding subunit ProV): part of, IPI PMID:23249124
- proX (glycine betaine ABC transporter periplasmic binding protein ProX): part of, IPI PMID:23249124
